Organism: Homo sapiens
Source: ChEA3 tissue library, skin
Content: genes co-expressed with the factor in samples of this tissue

Co-expressed genes (300):
RAP2B, ARID5B, LILRA2, SAR1A, CAPZA1, CYP3A43, MARCKSL1P2, RP11-229P13.2, EEF1A1P14, CTTN, EEF1A1P8, PAFAH1B2, RPS6P20, RP11-288E14.2, FTLP3, TWSG1, RPS16P9, PRXL2C, SPCS2P4, PSG10P, CTC-543D15.1, SEC22B, RP11-488L18.1, RPL7P47, TSPYL1,
IAPP, RP11-553P9.1, RPL15P18, C6orf62, DMBT1L1, SLC48A1, FTLP2, GAPDHP72, MARCKS, FKBP1C, RP11-665C16.9, RP11-64K7.1, RP11-49K24.6, RP11-439L8.2, DPYSL2, RP11-809N15.3, NUCB2, AC063976.7, CSNK1A1, MRPS36P1, AC079834.1, EEF1A1P28, PPP3CA, PSMA3, FAM114A1,
TMEM52B, BCL2L15, RP11-85G20.2, RP11-111F16.2, RP11-9D8.1, RP11-566K19.12, NDUFV2P1, LRTM1, MKRN9P, EEF1A1P36, HSP90AA6P, GAPDHP71, PPP1CB, ZDHHC8BP, ACTG1P11, ACTG1P2, PRR27, AC016712.1, PHKG1, HMGB1P39, SKP1, TLK1, AC006386.1, AC012005.1, EEF1GP1,
FLJ42102, NBPF17P, TMEM33, RPL21P7, TBXA2R, NOS2P3, CALU, MIER1, RP11-648O15.1, EIF4EP2, EEF1A1P2, ANXA2P1, FAM171B, APOC1P1, GAPDHP38, CFAP97D1, POLN, GLRXP3, MYT1L, DNAJC3, NPM1P5, RP11-153I24.5, CLEC4C, ACOXL, TMSB4XP4,
BICC1, TMEM191C, CNOT9, LYL1, RP11-483G21.3, NUDT19, PSME2P2, PIP4K2A, FTLP5, EEF1A1P38, RPL3P8, CHP1, RP11-12M9.4, SVOP, ONECUT3, GP2, AC010886.2, OTOA, AC156455.2, CFL2, NLRP12, CTD-2547L16.3, CTD-2542C24.2, ACTG1P9, RP11-134K1.2,
RP11-278L15.6, GOLIM4, STMND1, AC005176.2, SH2D6, SRSF6, ZIM3, SIGLEC11, SLAMF6, PRSS40A, RPL3P3, RP11-58E21.1, STRN3, ZNF969P, LY6G5C, IFITM2, IL40, CTD-2063L20.1, ANXA2P3, FTL, AXL, PDCD6IPP2, AC007325.1, RPS3AP49, RND3,
SLC13A5, PHACTR2, ACSL6, RPL36AP15, CHURC1-FNTB, ZNF385C, TCF23, AC110926.4, FAM153CP, RPSAP53, LGSN, DNAJA1P3, ECI2, RPL3P1, RP11-611O2.3, DGKB, RBMS3, RPS27L, GLRA3, ADRA1A, NPM1P33, EEF1A1P34, MORF4L1, SLC30A7, EEF1A1P22,
AC018738.2, RP11-169K16.8, KCTD19, RP13-198D9.4, UBE2D4, ZNF835, NUDT6, SMPD4P1, SCN11A, IAH1, SLC23A3, RP5-988G15.1, MTCO3P21, BAG4, RP11-113D6.10, SLC36A3, KCNK3, FOXL2NB, HSPA8P1, GAPDHP69, RP11-2I17.1, RP11-133K1.1, RIPPLY3, RPS20P22, RP11-613M5.2,
YWHAQP5, ASB18, ATP6V0D2, TMEM263, RP11-804M7.1, KCNA7, PRDX3, NPM1P34, SGCB, VAMP5, ANKRD62, ACTG1P19, USP9YP3, PBOV1, TLR10, SLC26A8, RPL3P9, MYL12BP1, LSM12, STAT2, SRP14, MINAR2, RPL7P6, KCNC2, RP11-100N21.1,
AQP6, GLT8D2, RUNX1T1, C1orf167, CALM2, DFFB, COX7A1, EEF1A1P29, RP11-124D2.7, RP11-270M14.1, CIBAR1, SPATA1, AGBL1, TMEM35B, CD44, AC073551.1, C16orf95, Z97634.3, MAPK1IP1L, USHBP1, UNGP1, GAPDHP64, PRAM1, HTR1D, CCDC198,
ARHGDIG, AC067945.3, EEF1A1P9, EEF1A1P19, CSTL1, CALM2P3, CDC20B, DMC1, RPL3P7, DNAAF6, HSP90AB2P, AICDA, MED15P9, SLC36A2, MTND4P30, RP1-140J1.4, ABHD1, AP006285.1, AP006285.2, ANAPC13, HSPE1-MOB4, NPHP1, RP11-302I18.1, CEP57L1, RPL21P129,
EXOC3L2, CNP, FKBP7, OTUD6A, BAG2, RPL21P135, TAPBP, EEF1A1P25, PDE4C, GAPDHP73, ZNF843, ATP5F1EP2, FRRS1L, BROX, FCRL2, SRARP, PPP2R5C, TTC39C, AKR1D1, PSPN, ATP1A4, SLC6A4, PTGES3L, DOCK8-AS1, GAPDHP65

Transcription factor: SMAD9 (SMAD family member 9)
